decreased 32S rRNA precursor level
Schizosaccharomyces pombe, PomBase single-locus phenotype annotations

A cell phenotype observed in the vegetative growth phase of the life cycle in which the amount of any 32S rRNA precursor measured in a cell is lower than normal.

Identifier: FYPO:0003398
Synonyms: decreased 32S rRNA precursor level during vegetative growth; decreased 32S rRNA precursor transcript level; reduced 32S rRNA precursor level
Parent terms: is a decreased rRNA precursor level

Genes whose perturbation gives this phenotype (1):
- hmo1 (upstream binding transcription factor, RNA polymerase I specific, Hmo1): hmo1delta (deletion, transcript expression level) PMID:24021628
